Organism: Mus musculus
Source: Alliance of Genome Resources curated wild-type expression
Aspect: anatomical structure

Genes expressed here (15):
- Jag2 (jagged 2): (TS23, RNA in situ) PMID:9315665
- Pglyrp3 (peptidoglycan recognition protein 3): (TS28, immunohistochemistry) PMID:15177568
- Gtf2ird1 (general transcription factor II I repeat domain-containing 1): (TS28, knock-in reporter) PMID:17239664
- Gba1 (glucosylceramidase beta 1): (TS27, RNA in situ) PMID:11749048; (TS28, RNA in situ) PMID:11749048
- Ndrg2 (N-myc downstream regulated gene 2): (TS28, immunohistochemistry) PMID:16520977
- Lama3 (laminin, alpha 3): (TS22, immunohistochemistry) PMID:8081888
- Eln (elastin): (TS27, RNA in situ) PMID:15900406
- Cd2ap (CD2-associated protein): (TS28, immunohistochemistry) PMID:18177421
- Krt19 (keratin 19): (TS28, knock-in reporter) PMID:11062258
- Htr5a (5-hydroxytryptamine (serotonin) receptor 5A): (TS28, knock-in reporter)
- Lypd3 (Ly6/Plaur domain containing 3): (TS28, immunohistochemistry) PMID:21339181
- Abcc6 (ATP-binding cassette, sub-family C member 6): (TS27, RNA in situ) PMID:15900406; (TS27, immunohistochemistry) PMID:15900406
- Fzd2 (frizzled class receptor 2): (TS28, RNA in situ) PMID:10903145
- Itln1 (intelectin 1 (galactofuranose binding)): (TS28, immunohistochemistry) PMID:15222482
- Pde11a (phosphodiesterase 11A): (TS28, immunohistochemistry) PMID:33127481

Structure: esophagus squamous epithelium
Identifier: EMAPA:35324
Parent terms: is a esophagus epithelium
